CLUL1 (Homo sapiens): relations recorded in curated interaction databases

CLUL1 interacts with RNF208 (BioGRID) [PMID 31862882].